ataxia - oculomotor apraxia type 4
Homo sapiens, GenCC gene-disease validity submissions

Identifier: MONDO:0014557

Genes (1):
- PNKP (polynucleotide kinase 3'-phosphatase): definitive (autosomal recessive, Laboratory for Molecular Medicine); supportive (autosomal recessive, Orphanet) PMID:25728773; definitive (autosomal recessive, G2P) PMID:20118933 PMID:25728773; strong (autosomal recessive, PanelApp Australia) PMID:31436889 PMID:31707899
